microRNA set: protein-N-terminal asparagine amidohydrolase activity (GO:0008418)
Species: Homo sapiens
Database: miEAA, GO Annotations indirect mature

microRNAs (1):
hsa-miR-100-5p
